platelet activating factor metabolic process
Macaca mulatta, Gene Ontology annotations

The chemical reactions and pathways involving platelet activating factor, 1-O-alkyl-2-acetyl-sn-glycerol 3-phosphocholine, where alkyl = hexadecyl or octadecyl. Platelet activating factor is an inflammatory mediator released from a variety of cells in response to various stimuli.

Identifier: GO:0046469
Synonyms: PAF metabolic process; PAF metabolism; platelet activating factor metabolism
Parent terms: is a glycerophospholipid metabolic process; is a ether lipid metabolic process
Child terms with annotated genes: platelet activating factor biosynthetic process (4); platelet activating factor catabolic process (2)
Aspect: biological process
Evidence codes: IEA electronic annotation

Genes annotated directly (1):
- PLA2G7 (phospholipase A2 group VII): involved in, IEA

Further genes annotated to more specific terms (5):
- CHPT1 (choline phosphotransferase 1)
- LOC717517 (group 10 secretory phospholipase A2)
- LOC718510
- LPCAT2 (lysophosphatidylcholine acyltransferase 2)
- PLA2G4A (phospholipase A2 group IVA)
